Organism: Saccharomyces cerevisiae S288C
Source: Gene Ontology annotations
Aspect: biological process
Evidence codes: IMP mutant phenotype

Genes annotated directly (2):
- YAK1 (serine/threonine protein kinase YAK1): involved in, IMP PMID:21149646
- WHI3 (mRNA-binding protein WHI3): involved in, IMP PMID:21149646

Further genes annotated to more specific terms (2):
FLO8, SNF2

GO term: positive regulation of cell-substrate adhesion
Any process that increases the frequency, rate or extent of cell-substrate adhesion. Cell-substrate adhesion is the attachment of a cell to the underlying substrate via adhesion molecules.
Identifier: GO:0010811
Parent terms: is a regulation of cell-substrate adhesion; is a positive regulation of cell adhesion
Regulates: positively regulates cell-substrate adhesion
Child terms with annotated genes: positive regulation of cell adhesion involved in single-species biofilm formation (2)
